Gene list: TG(18:1(9Z)/22:4(7Z,10Z,13Z,16Z)/22:5(4Z,7Z,10Z,13Z,16Z))
Species: Homo sapiens
Database: Harmonizome dataset HMDB Metabolites of Enzymes
Link: http://www.hmdb.ca/metabolites/HMDB50133
Set type: metabolite
Association: protein-metabolite associations by manual literature curation
Measurement: association by literature curation

Genes (34):
- APOA5 (apolipoprotein A5)
- PNLIPRP1 (pancreatic lipase related protein 1)
- LIPC (lipase C, hepatic type)
- LIPF (lipase F, gastric type)
- CD36 (CD36 molecule (CD36 blood group))
- LIPE (lipase E, hormone sensitive type)
- MOGAT3 (monoacylglycerol O-acyltransferase 3)
- CPT1B (carnitine palmitoyltransferase 1B)
- LIPG (lipase G, endothelial type)
- CETP (cholesteryl ester transfer protein)
- SLC27A1 (solute carrier family 27 member 1)
- DGAT2 (diacylglycerol O-acyltransferase 2)
- CPT1A (carnitine palmitoyltransferase 1A)
- PNPLA4 (patatin like domain 4, phospholipase and triacylglycerol lipase)
- CPT2 (carnitine palmitoyltransferase 2)
- MTTP (microsomal triglyceride transfer protein)
- APOC3 (apolipoprotein C3)
- MGLL (monoglyceride lipase)
- CES1 (carboxylesterase 1)
- APOA4 (apolipoprotein A4)
- DGAT1 (diacylglycerol O-acyltransferase 1)
- MOGAT1 (monoacylglycerol O-acyltransferase 1)
- PNLIPRP2 (pancreatic lipase related protein 2 (gene/pseudogene))
- APOE (apolipoprotein E)
- PLB1 (phospholipase B1)
- LIPA (lipase A, lysosomal acid type)
- P4HB (prolyl 4-hydroxylase subunit beta)
- LPL (lipoprotein lipase)
- CEL (carboxyl ester lipase)
- PNPLA3 (patatin like domain 3, 1-acylglycerol-3-phosphate O-acyltransferase)
- APOA1 (apolipoprotein A1)
- APOB (apolipoprotein B)
- MOGAT2 (monoacylglycerol O-acyltransferase 2)
- PNLIP (pancreatic lipase)
